# Recurrent aspiration pneumonia

Organism: Homo sapiens
Source: DisGeNET, all sources
Class: Disease or Syndrome

Score 0.1 to 0.3 (11):
- GBA1 (glucosylceramidase beta 1)
- SP110 (SP110 nuclear body protein)
- NFIX (nuclear factor I X)
- KDM6A (lysine demethylase 6A)
- EPM2A (EPM2A glucan phosphatase, laforin)
- KMT2D (lysine methyltransferase 2D)
- KIAA0586 (KIAA0586)
- PIGN (phosphatidylinositol glycan anchor biosynthesis class N)
- SLC25A24 (solute carrier family 25 member 24)
- CSPP1 (centrosome and spindle pole associated protein 1)
- NHLRC1 (NHL repeat containing E3 ubiquitin protein ligase 1)

UMLS: C0747651
